Drug targets in DrugBank (Homo sapiens), drug, status and target genes

Selitrectinib (status not stated): NTRK1
Tavilermide (status not stated): NTRK1
GZ-389988 (status not stated): NTRK2, NTRK3, NTRK1
Larotrectinib (approved): NTRK2, NTRK3, NTRK1
Meclinertant (status not stated): NTSR1
Levocabastine (approved): NTSR2, HRH1
beta-D-Ribose-5-phosphate (experimental): NUDT9
Canaline (experimental): OAT
Gabaculine (experimental): OAT
Eflornithine (approved, withdrawn): ODC1
Geneticin (experimental): ODC1
L-Eflornithine (experimental): ODC1
N-Pyridoxyl-Glycine-5-Monophosphate (experimental): ODC1, SHMT1
Pyridoxine phosphate (experimental): ODC1
Sildenafil (approved): ODC1, PDE6H, PDE6G, SERPING1, CD274, PDE5A
Valproic acid (approved): ODC1, HDAC2, ABAT, HGF, ALDH5A1, SCN1A, PPARG, PPARA, ACADSB, PPARD, CD274, CDKN1A, GSK3A, HDAC1, HDAC9, OGDH
Streptozocin (approved): OGA, SLC2A2
Devimistat (status not stated): OGDH
3-Methylfentanyl (illicit): OPRD1, OPRM1, OPRK1
3-Methylthiofentanyl (experimental, illicit): OPRD1, OPRM1, OPRK1
ADL5859 (status not stated): OPRD1
Alvimopan (approved): OPRD1, OPRM1, OPRK1
Amisulpride (approved): OPRD1, DRD3, DRD2, HTR7, OPRM1, HTR2A, OPRK1
Buprenorphine (approved, illicit): OPRD1, OPRM1, OPRL1, OPRK1
Butorphanol (approved, illicit): OPRD1, OPRM1, OPRK1
Butyrfentanyl (illicit): OPRD1, OPRM1, OPRK1
Carfentanil (illicit): OPRD1, OPRM1, OPRK1
Codeine (approved, illicit): OPRD1, OPRM1, OPRK1
DADLE (experimental): OPRD1, OPRM1
DPDPE (experimental): OPRD1, OPRM1, OPRK1
DPI-221 (status not stated): OPRD1
Dextropropoxyphene (approved, illicit, withdrawn): OPRD1, GRIN1, OPRM1, CES1, OPRK1
Diamorphine (approved, illicit): OPRD1, OPRM1, CES1, OPRK1
Dihydromorphine (experimental, illicit): OPRD1, OPRM1, POMC, OPRK1, TRIM13
Dimepheptanol (status not stated): OPRD1, OPRM1, OPRK1
Dimethylthiambutene (experimental, illicit): OPRD1, OPRM1
Diphenoxylate (approved, illicit): OPRD1, OPRM1
Diprenorphine (illicit): OPRD1, OPRM1, OPRK1, TRIM13
Dynorphin (status not stated): OPRD1, OPRM1, OPRK1
Eluxadoline (approved): OPRD1, OPRM1, OPRK1
